PNU-243672
Homo sapiens, Probes & Drugs

Targets (4):
- RPL7 (ribosomal protein L7): biochemical pActivity 5.92
- UL54: biochemical pActivity 5.96
- KCNH2 (potassium voltage-gated channel subfamily H member 2): cellular pActivity 5.03
- ORF28: biochemical pActivity 6.11
